Organism: Macaca mulatta
Source: Gene Ontology annotations
Aspect: molecular function
Evidence codes: IBA biological aspect of ancestor; IEA electronic annotation

Genes annotated directly (1):
- MIOX: enables, IEA; IBA

GO term: inositol oxygenase activity
Catalysis of the reaction: myo-inositol + O2 = D-glucuronate + H2O + H+.
Identifier: GO:0050113
Synonyms: myo-inositol oxygenase activity
Parent terms: is a monooxygenase activity; is a oxidoreductase activity, acting on single donors with incorporation of molecular oxygen
